Set: Human papillomavirus type 68 E2 (gene: E2)
Species: Homo sapiens
Database: Enrichr library Virus-Host PPI P-HIPSTer 2020
Set type: human proteins that interact, or are predicted to interact, with a virus or viral protein
Resource: http://phipster.org/

Genes (129):
NOL8, TTN, BRCA1, GRB2, RCAN1, BCL6, SREK1, SRPK2, CSNK2A1, YWHAZ, RBM8A, HSP90AA1, LILRB2, FHL2, SNRPB2, SFPQ, GRSF1, WASF1, SF3B6, PABPC1, ELAVL1, ENAH, ATM, YWHAH, RBM4,
RPL24, LARP7, SRSF5, SRSF1, TDRKH, TRNAU1AP, PDE4D, RBM45, SPINK6, DAZ3, SRC, SRSF12, SP1, HNRNPK, DAZ2, CELF5, HSPA5, RBMXL3, PCNA, EZR, EGFR, RBM20, YWHAB, CELF4, CDK2,
BRD4, MSN, RPS20, ARHGEF4, STAT1, VARS1, EP300, NPM1, EVL, TH, RBMS1, PUF60, TP53, HNRNPL, CIRBP, CELF6, HNRNPA2B1, SFN, DYNLL1, YWHAE, DAAM1, ESR1, EEF2, DIDO1, NUCLEOLIN,
HNRNPM, SRSF2, SAFB, YY1, FN1, RBM25, FMNL1, SUPT5H, TRAF6, PFAS, SYVN1, STAT3, SUMO2, PABPC4L, RBL2, EFTUD2, RBM10, U2AF2, ARHGEF11, CD8A, DOT1L, RBL1, YWHAQ, HNRNPDL, HNRNPA1,
YWHAG, TIAL1, HNRNPA0, LRRK2, TRIM28, FBXO11, SBDS, SYNCRIP, APP, MEX3C, MATR3, PTBP3, SART3, RB1, BOLL, B2M, DTX3, PTBP2, RAVER1, HNRNPA3, PTBP1, HNRNPR, VCAM1, DIAPH1, BAG3,
SRSF9, FASLG, EIF3G, RBMY1E
